Disease: Venoocclusive disease
Species: Homo sapiens
Database: DisGeNET, all sources
UMLS: C0948441
Class: Disease or Syndrome

Score below 0.1, mostly text-mined (34):
- C20orf181 (chromosome 20 putative open reading frame 181)
- SERPINE1 (serpin family E member 1)
- SP110 (SP110 nuclear body protein)
- F5 (coagulation factor V)
- GSTM1 (glutathione S-transferase mu 1)
- IL1B (interleukin 1 beta)
- PLAT (plasminogen activator, tissue type)
- HPGDS (hematopoietic prostaglandin D synthase)
- SLCO6A1 (solute carrier organic anion transporter family member 6A1)
- GSTK1 (glutathione S-transferase kappa 1)
- AADAC (arylacetamide deacetylase)
- APC (APC regulator of Wnt signaling pathway)
- SERPINC1 (serpin family C member 1)
- CPB2 (carboxypeptidase B2)
- CTRL (chymotrypsin like)
- F2 (coagulation factor II, thrombin)
- F8 (coagulation factor VIII)
- GSTA1 (glutathione S-transferase alpha 1)
- GSTM2 (glutathione S-transferase mu 2)
- GSTP1 (glutathione S-transferase pi 1)
- HFE (homeostatic iron regulator)
- ICAM1 (intercellular adhesion molecule 1)
- KNG1 (kininogen 1)
- PC (pyruvate carboxylase)
- PLG (plasminogen)
- FBXW4 (F-box and WD repeat domain containing 4)
- TPMT (thiopurine S-methyltransferase)
- TP63 (tumor protein p63)
- ADIPOQ (adiponectin, C1Q and collagen domain containing)
- ADAMTS13 (ADAM metallopeptidase with thrombospondin type 1 motif 13)
- PART1 (prostate androgen-regulated transcript 1)
- XYLT2 (xylosyltransferase 2)
- SLC5A8 (solute carrier family 5 member 8)
- CCR2 (C-C motif chemokine receptor 2)
